L-arginine transmembrane transport
Drosophila melanogaster, Gene Ontology annotations

The directed movement of L-arginine across a membrane.

Identifier: GO:1903826
Parent terms: is a L-alpha-amino acid transmembrane transport; is a basic amino acid transmembrane transport
Child terms with annotated genes: L-arginine import across plasma membrane (3)
Aspect: biological process
Evidence codes: IEA electronic annotation

Genes annotated directly (2):
- CG4995 (uncharacterized protein): involved in, IEA
- CG5646 (uncharacterized protein): involved in, IEA

Further genes annotated to more specific terms (3):
CG5535, CG7255, slif
